# developmental process

Organism: Dictyostelium discoideum
Source: Gene Ontology annotations
Aspect: biological process
Further genes annotated only to more specific terms: 718
Evidence codes: IEA electronic annotation

A biological process whose specific outcome is the progression of an integrated living unit: an anatomical structure (which may be a subcellular structure, cell, tissue, or organ), or organism over time from an initial condition to a later condition.

Genes annotated directly: involved in, IEA (8):
cf45-1, cf50-1, cf50-2, DDB_G0276439, gpaA, gpaD, gpaE, gpaF

Identifier: GO:0032502
Parent terms: is a biological_process
Child terms with annotated genes: developmental process involved in reproduction (3); anatomical structure morphogenesis (203); developmental maturation (1); sporulation (75); anatomical structure formation involved in morphogenesis (75); anatomical structure development (703); cellular developmental process (89); maintenance of cell number (1)
